# Cholesterol gallstones

Organism: Homo sapiens
Source: Human Phenotype Ontology gene annotations

Gallstones composed primarily of cholesterol, usually about 2-3 cm in length with an oval form and a yellow or green/brown color.

Genes with this phenotype in their diseases (2):
- ABCB4 (ATP binding cassette subfamily B member 4): gallbladder disease 1 (OMIM:600803, 6/6)
- CYP7A1 (cytochrome P450 family 7 subfamily A member 1): Hypercholesterolemia due to cholesterol 7alpha-hydroxylase deficiency (ORPHA:209902, very frequent)

Identifier: HP:0011980
Parent terms: is a Cholelithiasis
